Organism: Homo sapiens
Source: ChEA3 tissue library, circulatory
Content: genes co-expressed with the factor in samples of this tissue

Co-expressed genes (300):
PAPOLG, RORA, RSBN1, ELF2, ZNF383, MORC3, CENPC, INO80D, ARID2, PTBP2, ZNF224, FAM221A, ARIH1, ABCA5, ZNF451, HYCC2, SULT1C2, SLFN12L, ZNF555, VCPIP1, LCOR, RRN3P1, ATAD2B, MCF2L2, SAG,
HECA, ZNF254, ZNF493, ZNF141, ZNF264, QTMAN, ZNF430, IYD, GPATCH2L, ZNF43, C12orf76, PCF11, ZNF506, MGAT4C, EXOC8, RPS6KA5, CHD1, ZNF644, SLC14A2, CNKSR3, POC1B, ZNF791, JMJD1C, AP4S1, MED13,
ZNF765, SPN, ZNF708, PRDM7, ZNF546, FAM227A, TCF23, MTHFD2L, CCDC30, ZNF483, ZNF793, CTDSPL2, CLK1, CCDC186, SFT2D2, SLC27A5, C5AR2, CDKL5, CREBRF, KIR3DX1, CLK4, ZNF652, RC3H1, DYRK1A, UBE2Q2P2,
ZKSCAN3, AFTPH, SLC25A53, CEP85L, ZNF568, EFCAB13, ANKRD10, ZNF345, CRLF3, ZNF37BP, C4orf36, ZNF611, TDRD3, ZNF780A, ZNF891, SP4, C9orf72, ZNF554, MTO1, ZNF548, DENND4A, ZNF101, TNRC6B, ZNF556, SRGAP3,
ZNF431, SPINK9, ZNF382, NPAT, ZFP82, RAPGEF6, CNTNAP2, PGBD2, PNRC1, PIAS2, ATRX, HLA-DQA1, BRWD1, CTCFL, POLK, RHD, AGO3, HTRA4, GRAMD4P3, ZFYVE16, ZNF292, TMEM236, ODF2L, N4BP2, ZFP14,
BDP1, XRN1, RFX3, BRWD3, TMEM170A, GLB1L3, ADGRF1, REL, ZNF800, ANKRD36B, ZNF250, BBIP1, UBXN2A, CCNT2, PDE6A, RICTOR, ZBTB43, ZNF766, ZNF675, RP11-307A17.2, CATSPER2, SOS2, ANKRD36C, FEM1B, SCLT1,
RGMA, OMG, NRDE2, TTC39B, MBTD1, ZBTB20, GABPB2, SSTR2, ZNF529, ZNF426, TEX9, THUMPD1, ALG13, PCDHA4, ZNF273, CCDC66, BAZ2B, HTN3, ZNF518A, ZC3H12D, ASB3, ZBTB25, EYS, CTC-281F24.3, RLF,
ZNF674, KRABD5, ZNF200, ZNF654, ADCY2, CD226, PRRG4, KIF6, ACSBG1, MTRFR, HAPSTR1, CFAP54, SPIB, OPRD1, SIGLEC8, RP11-455G16.1, TUT4, ZNF527, ASPA, SLC28A2, PPP1R15B, PLEKHA5, GTF2IRD2, DMAC2L, C8orf34,
ZNF8, TRMT9B, RASEF, ZNF850, HELB, WHAMMP3, TPRXL, SEC14L5, ZNF136, SPOPL, RP11-453N18.1, ZNF33A, ZBTB44, KLRD1, FBXL20, DCUN1D1, CTD-2554C21.2, ARID4A, SUZ12P1, ZNF347, ZNF283, CCDC7, SLC9A4, POU2F1, P2RX7,
ZNF844, CEP95, C2orf92, ZDHHC15, INTS6, ZNF667, CNTLN, VASH2, FOXN2, KCNV1, ERBIN, CFAP97D1, SMAD4, FMR1, KANSL1L, FBXO48, TRAPPC3L, ZNF566, GALR1, ZNF445, RAB21, LRIG2, CFAP74, PGM5P2, INPP5B,
PPP2R5C, RP5-1000K24.2, GPBP1, ARHGAP15, STARD9, GPR82, RP11-33B1.1, SFXN2, ATXN7, FGFR1OP2, MUC20, SPATA6L, PATL2, TULP4, ZNF562, IKZF3, TSC22D2, CASD1, TBC1D32, ZNF808, AK9, GPALPP1, TMEM213, RB1CC1, RAB8B,
RABGAP1L, ZNF788P, USP15, TVP23C, HMBOX1, ZC3H6, CSMD3, PELI1, MAB21L3, PTPN4, KIN, N4BP2L2, CYB5R4, ZNF774, LCLAT1, NANOG, HACE1, UBE2D3, TMEM212, LAX1, ACAP1, KAT6A, ZNF557, SLC35E3, ZNF713

Transcription factor: ZBTB10 (zinc finger and BTB domain containing 10)
